Gene list: Proteins with Altered Expression in Cancer-Associated Resisting to Cell Death
Species: Homo sapiens
Database: Enrichr library Elsevier Pathway Collection
Set type: genes taking part in a curated pathway
Resource: http://www.transgene.ru/disease-pathways/

Genes (47):
XAF1, BIRC7, BIRC2, BCL2L2, TP53, CASP6, TNFRSF10A, STAT3, CASP9, AKT1, BIRC3, CASP8, XIAP, PMAIP1, TNFRSF10B, BID, FAS, FAF1, MITF, CASP4, TRADD, BIRC5, BCL2L11, CASP5, DCC,
FOXO3, BAX, NFKBIA, DAPK1, CASP10, BIRC6, CFLAR, IGF1, NFKB1, BCL2L1, CASP7, BAK1, CASP3, HIF1A, IGF1R, CTNNB1, WWOX, CASP1, BCL2A1, BCL2, MCL1, HIPK2
